GO term: 5' overhang single-stranded DNA endonuclease activity
Species: Schizosaccharomyces pombe
Database: Gene Ontology annotations
Description: Catalysis of the hydrolysis of ester linkages within 5' overhang single-stranded deoxyribonucleic acid by creating internal breaks.
Identifier: GO:1990601
Synonyms: 5' overhang single-stranded DNA endodeoxyribonuclease activity
Parent terms: is a single-stranded DNA endonuclease activity
Aspect: molecular function
Evidence codes: IDA direct assay

Genes annotated directly (1):
- dna2 (DNA replication endonuclease-helicase Dna2): enables, IDA PMID:22682245; IDA PMID:25203555; IDA (part of double-strand break repair via homologous recombination) PMID:27729451
